Organism: Homo sapiens
Source: singleCellBase
Tissue: Eye or Liver

Markers, PMID 31980621 (1):
RCVRN

Cell type: Photoreceptors, Eye or Liver
Papers: Single-cell analysis reveals new evolutionary complexity in uveal melanoma
